Cell type: Central memory T cell, Ovary, Granulosa cell tumor
Species: Homo sapiens
Database: CellMarker 2.0
Cell Ontology: CL:0000813
Papers: Ovarian granulosa cell tumor characterization identifies FOXL2 as an immunotherapeutic target. JCI insight 2020 (PMID 32814714)
Tissue: Ovary
Condition: Granulosa cell tumor

Marker genes (1):
- CD27 (CD27 molecule): experiment (PMID 32814714)
